# positive regulation of protein-containing complex assembly

Organism: Rattus norvegicus
Source: Gene Ontology annotations
Aspect: biological process
Evidence codes: IDA direct assay; IEA electronic annotation; ISO sequence orthology; ISS sequence or structural similarity

Any process that activates or increases the frequency, rate or extent of protein complex assembly.

Genes annotated directly (11):
- Trhr (thyrotropin releasing hormone receptor): involved in, IDA PMID:12023974
- Cck (cholecystokinin): involved in, IDA PMID:12496267
- Rack1 (receptor for activated C kinase 1): involved in, ISS (has input BAX complex); ISO
- Arpc2 (actin related protein 2/3 complex, subunit 2): involved in, IEA
- Tgfb1 (transforming growth factor, beta 1): involved in, ISS; IEA; ISO
- Bax (BCL2 associated X, apoptosis regulator): involved in, ISS; ISO
- Park7 (Parkinsonism associated deglycase): involved in, ISS (has input Rack1); ISO
- Ajuba (ajuba LIM protein): acts upstream of or within, ISO
- Ppp2r5b (protein phosphatase 2, regulatory subunit B', beta): acts upstream of or within, IDA PMID:19029245
- Tppp (tubulin polymerization promoting protein): involved in, ISS
- Crbn (cereblon): involved in, IDA PMID:16045448

Genes annotated directly: involved in, ISO (27):
- Bak1 (BCL2-antagonist/killer 1)
- Bbc3 (Bcl-2 binding component 3)
- Bcl2l11 (Bcl2-like 11)
- Bid (BH3 interacting domain death agonist)
- Bik (BCL2-interacting killer)
- Bmf (Bcl2 modifying factor)
- Clec7a (C-type lectin domain containing 7A)
- Clu (clusterin)
- Dab2ip (DAB2 interacting protein)
- Fas (Fas cell surface death receptor)
- Fnip2 (folliculin interacting protein 2)
- Gsk3b (glycogen synthase kinase 3 beta)
- Lgals3 (galectin 3)
- Mmp1 (matrix metallopeptidase 1)
- Mmp3 (matrix metallopeptidase 3)
- Mpp7 (MAGUK p55 scaffold protein 7)
- Nrg1 (neuregulin 1)
- Rhoc (ras homolog family member C)
- Sh3glb1 (SH3 domain -containing GRB2-like endophilin B1)
- Slf1 (SMC5/6 complex localization factor 1)
- Spidr (scaffold protein involved in DNA repair)
- Sumo1 (small ubiquitin-like modifier 1)
- Syk (spleen associated tyrosine kinase)
- Tal1 (TAL bHLH transcription factor 1, erythroid differentiation factor)
- Tirap (TIR domain containing adaptor protein)
- Trabd2b (TraB domain containing 2B)
- Vegfa (vascular endothelial growth factor A)

Genes annotated directly: involved in, IEA; ISO (10):
- Cdh5 (cadherin 5)
- Tfrc (transferrin receptor)
- Fnip1 (folliculin interacting protein 1)
- Slf2 (SMC5/6 complex localization factor 2)
- Brk1 (BRICK1 subunit of SCAR/WAVE actin nucleating complex)
- Hrk (harakiri, BCL2 interacting protein)
- Tnf (tumor necrosis factor)
- Ice1 (interactor of little elongation complex ELL subunit 1)
- Vcp (valosin-containing protein)
- Gnl3l (G protein nucleolar 3 like)

Further genes annotated to more specific terms (174):
Abca1, Abca3, Actr3, Adcy7, Ahr, Akap9, Alox15, Ambra1, Ankrd53, Apc, Arf6, Arhgap35, Arhgef5, Arl2, Asap1, Atat1, Atm, Atr, Bag4, Baiap2, Baiap2l1, Bin1, Brcc3, Brcc3dc, Btk,
C3h15orf62, Caly, Cand1, Carmil1, Carmil2, Casp1, Casp4, Casr, Cav1, Cav3, Ccl11, Ccl21, Ccl24, Cd24, Cd36, Cd36l1, Cdc42ep1, Cdc42ep2, Cdc42ep4, Cdh17, Cdk5rap2, Cdkn1b, Ckap5, Clip1, Cracd,
Creb1, Csf2, Csf3, Cttn, Cxcl13, Dctn1, Ddx3x, Dhx33, Dlg1, Drg1, Eif4g1, Evl, Fchsd1, Fchsd2, Fer, Fermt1, Fermt2, Fes, Fmn1, Fscn1, Gbp2, Gbp5, Gda, Git1, Gnas,
Grb2, Hdac6, Hip1r, Hsp90aa1, Hspa1a, Hspa1b, Icam1, Ikzf1, Il5, Isg15, Kcnk6, Kirrel1, Lats1, Lats2, Lmod1, Lmod2, LOC134486712, Map1b, Map3k1, Mapk8, Mapk9, Mapre1, Mapt, Marchf5, Mark4,
Mavs, Mecp2, Med25, Mir21, Mlst8, Mrtfa, Msn, Mtor, Myd88, Myo1c, Nav3, Nck1, Nck2, Nckap1, Nckap1l, Nek7, Nphs1, Nr1h2, Numa1, Ocln, Or6a2, P2rx7, P2ry12, Pak1, Palld,
Pcsk5, Pde4dip, Pfn1, Pfn2, Piezo1, Plcg2, Plek, Pltp, Ppp2ca, Prkce, Prkd1, Psrc1, Ptk2b, Ptpn22, Pycard, Rac1, Rap1b, Rasip1, Rhoa, Rictor, Rims1, Rps3, Rps3l1, Ska1, Skap1,
Slain1, Slain2, Snca, Snx9, Src, Stmp1, Stub1, Stxbp1, Sub1, Terf1, Tlr4, Tlr6, Tlr9, Togaram1, Tp53, Tppp3, Trim65, Ttbk1, Usp50, Vasp, Washc2c, Wnt10b, Zdhhc1, Zdhhc5

Identifier: GO:0031334
Synonyms: up regulation of protein complex assembly; up-regulation of protein complex assembly; upregulation of protein complex assembly
Parent terms: is a regulation of protein-containing complex assembly; is a positive regulation of cellular component biogenesis; is a positive regulation of cellular component organization
Regulates: positively regulates protein-containing complex assembly
Child terms with annotated genes: positive regulation of synaptic vesicle priming (2); positive regulation of protein polymerization (91); positive regulation of protein oligomerization (5); positive regulation of integrin activation (12); positive regulation of SNARE complex assembly (1); positive regulation of RNA polymerase II transcription preinitiation complex assembly (7); positive regulation of podosome assembly (15); positive regulation of chaperone-mediated protein complex assembly (1); positive regulation of high-density lipoprotein particle assembly (3); positive regulation of AIM2 inflammasome complex assembly (2); positive regulation of NLRP3 inflammasome complex assembly (38); positive regulation of shelterin complex assembly (1); positive regulation of telomerase catalytic core complex assembly (2); positive regulation of clathrin coat assembly (2); positive regulation of eukaryotic translation initiation factor 4F complex assembly (1); positive regulation of mediator complex assembly (1)
